Organism: Homo sapiens
Source: Harmonizome dataset DISEASES Experimental Gene-Disease Association Evidence Scores
Set type: disease
Association: gene-disease associations by integrating evidence from experimental studies
Measurement: genetic association by data aggregation from genome-wide association and other genetic association studies

Genes (10):
- DOT1L (DOT1 like histone lysine methyltransferase)
- GNL3 (G protein nucleolar 3)
- MCF2L (MCF.2 cell line derived transforming sequence like)
- DUS4L (dihydrouridine synthase 4 like)
- COG5 (component of oligomeric golgi complex 5)
- SUPT3H (SPT3 homolog, SAGA and STAGA complex component)
- SLC30A10 (solute carrier family 30 member 10)
- PLA2G4A (phospholipase A2 group IVA)
- FTO (FTO alpha-ketoglutarate dependent dioxygenase)
- PARD3B (par-3 family cell polarity regulator beta)

Gene set: osteoarthritis
A progressive, degenerative joint disease, the most common form of arthritis, especially in older persons. The disease is thought to result not from the aging process but from biochemical changes and biomechanical stresses affecting articular cartilage. In the foreign literature it is often called osteoarthrosis deformans. (Experimental Factor Ontology, EFO_0002506)
